Gene list: glial cell projection
Species: Homo sapiens
Database: Harmonizome dataset COMPARTMENTS Text-mining Protein Localization Evidence Scores
Description: A prolongation or process extending from a glial cell. (Gene Ontology, GO_0097386)
Set type: cellular component
Association: protein-cellular component associations from automated text-mining of biomedical literature
Measurement: association by text-mining

Genes (233):
GFAP, DROSHA, DICER1, KHSRP, ASTN1, MARCHF7, AQP4, SLC6A1, SLC1A2, GLUL, SLC1A3, TNC, GRM2, RICTOR, DGCR8, CLPX, TNR, TBX22, TH, ADRA2A, PTN, TMEM50B, GRM5, NES, MSI2,
TUT4, ST6GALNAC5, FRMD3, CLPP, KCNJ10, OPRM1, GRIA1, RELN, MBP, PCDHGA10, MAG, VIM, PVALB, ERMN, HS6ST1, GNRH1, GRIA4, MDK, GRIK1, AOPEP, POLR2L, HNRNPA1, USP16, B3GAT1, GRM1,
CXCR1, GJA1, CNTNAP1, CCL23, SLC38A5, ASIP, NCAM1, MIR107, DHX36, JPT2, CNP, ABR, DES, CALB1, CNR1, GJC2, ZC3H12A, BRD1, LIN28B, SLC2A1, PTPRZ1, SIGMAR1, PALM, EZR, KIRREL3,
OXT, GJC3, CCM2, TNFRSF14, CXCL1, EMX1, TRAK2, NPY, PRICKLE1, APBB1, SYP, EIF4EBP2, PRKCD, CCR8, TAC1, NDUFB11, PYCR1, PDE6D, CRH, MIR21, CXCL8, CALB2, FN1, PGRMC2, CNOT2,
PLAG1, POMGNT1, USP5, HINT1, DIMT1, MC4R, KRIT1, MMEL1, MMP11, SLC17A7, RPL11, RNASEH2A, AGA, EDN2, NRCAM, CLCN2, ILK, BRAP, NCBP2, CCL1, PRLR, CNTN2, GRIA2, CLDN3, CSH1,
CXCR2, BDNF, AGRP, AQP9, LHFPL5, COPA, ZNF79, ASMT, CSPG4, ASAP1, CSH2, GJB6, SLC8A2, DIO2, FANCF, CYS1, DAG1, KEL, ACHE, GLDN, PRX, DACT2, CRB1, NFASC, NCR3,
EDA, SDC3, SH3GL2, DNAJC5, CASK, BMP1, BSG, EPS15, LAMA2, JAK2, NEUROG3, LAMB2, FURIN, SULT1A4, SYT4, ABAT, RDX, RECK, DMTN, XPO5, CAND1, MC3R, MSN, SLC17A6, PROK2,
GTF3A, ZNF629, CNTN1, ZNF501, ZNF763, ZNF569, ZNF44, NECTIN2, BCL6B, PDCD4, RAPGEF3, ZNF436, UBR5, NGB, PARK7, FHL2, P2RX1, CDC25B, SYNM, PICK1, TMEM11, GPX3, S100G, ALDOA, AKR1B1,
CX3CR1, ACO1, NLE1, S100A1, FOXO4, EDN3, FBN2, CGB5, CGB7, SLBP, CA2, MYOC, MYLK3, CGB3, GJC1, CGB8, RPS14, PPEF1, RHO, GZMM, RBFOX3, PDSS1, RBX1, AOC3, AGO1,
AQP5, EIF4E, AQP3, KCNA2, TSHR, ZNF135, ID2, SRP54
